umbilical cord
Mus musculus, Enrichr library Mouse Gene Atlas

Set type: genes expressed above or below average in a tissue or tissue sample
Resource: http://biogps.org/downloads/

Genes (207):
5930427J20Rik, Stfa3, Krtap13, P4ha2, Adamts9, LOC100502594, Reck, 9430047G12Rik, Pabpc4l, Pnpla1, Upk3bl, Heyl, Phactr2, Hif3a, Ppl, Aox4, Cysrt1, Col4a6, Sprr1b, Plagl1, Myocd, AA408456, Muc16, Tceal7, IL1F9,
Upk3b, Itih5, Asprv1, 2210016H18Rik, Igf2, Itga1, Dubr, Dnm3os, Them5, Lpp, Col6a1, Col3a1, Col12a1, Ces2f, H19, Lce1a1, Tmem132c, Asxl3, Has3, Corin, Cpa4, Prdm11, Pwwp3b, Adamts20, Lce1c,
Lce1d, Twist2, Igf2os, Zim1, Fermt2, Gli2, Rnf222, Pabir2, Dmd, Lce1a2, Slc10a6, Adamts2, Spats2l, Cavin3, Lrch2, Col1a2, Cfap57, Aloxe3, Postn, Hbb-bh1, GM2818, Fbn1, Ror2, Ror1, LOC100503921, Col5a2,
Adamtsl1, 5033415L01Rik, Gja5, LOC100503742, Thbs3, 2900002J02Rik, Plekhg3, 9030425L15Rik, Msln, Adam12, Zfta, Pxdn, Blmh, Stfa2l1, Gata6, Peg3, Fn1, ODZ3, Lrrc17, Gsdma, 9430091N11Rik, Casp14, Dkk2, Col5a1, Filip1,
Wnt2, Lum, Fbxl7, Csrp2, Pla2g2f, Hba-x, Tgfb2, Ston1, Ext1, Tac2, Col16a1, Myh3, Alox12b, C79601, Cavin1, 9530086O07Rik, Sgce, Gpc3, Fgfbp1, Loricrin, Plod2, Krtap13-21, Krt10, Igf2r, Olfml2b,
Col27a1, Mfap2, Aff2, Slit3, Itm2a, Bambi, Hbb-y, Zfpm2, Krt1, Esyt2, Cercam, Grb10, Calm4, Csta1, Spin4, Arhgap23, Sulf2, Aldh3b3, Marveld1, Nrk, Il36rn, 9630050E16Rik, Amer1, Hbb-b2, Palld,
Tbx20, LOC552901, Asb4, Eln, Col1a1, LOC100503083, Agtr2, Wnt10a, Klf14, D13Ertd787e, Sprr2h, Airn, B830012L14Rik, Mbnl3, LOC552876, Cyp2w1, Npl, Pitx1, Tgfbi, Frem2, D2Ertd173e, 2610007B07Rik, Col6a3, Krtap13-20, Apbb2,
Efna2, Col6a2, Hrnr, Fbn2, Zc3hav1l, Cdkn1c, Flg, Or51e2, Dcn, Krt16, Col4a5, Mab21l2, Map3k6, Capn6, Cyp2b19, Atp1b4, Dmkn, Fat4, Mest, Lama4, Coxfa4l2, Dsc1, Zfp260, Tnc, Ebf4,
Lipk, Col24a1, Rian, Kcnq1ot1, Lamc2, Pitx2
